4-(trimethylammonio)butanoate transport
Escherichia coli K-12, Gene Ontology annotations

The directed movement of a 4-(trimethylammonio)butanoate into, out of or within a cell, or between cells, by means of some agent such as a transporter or pore.

Identifier: GO:1900751
Synonyms: 4-(N-trimethylamino)butyrate transport; 4-butyrobetaine transport; gamma-Butyrobetain transport; gamma-butyrobetaine transport
Parent terms: is a amino-acid betaine transport
Aspect: biological process
Evidence codes: IEA electronic annotation

Genes annotated directly (1):
- caiT (L-carnitine:gamma-butyrobetaine antiporter): involved in, IEA
